# gastrulation

Organism: Danio rerio
Source: Gene Ontology annotations
Aspect: biological process
Evidence codes: IEA electronic annotation; IGI genetic interaction; IMP mutant phenotype; ISS sequence or structural similarity

A complex and coordinated series of cellular movements that occurs at the end of cleavage during embryonic development of most animals. The details of gastrulation vary from species to species, but usually result in the formation of the three primary germ layers, ectoderm, mesoderm and endoderm.

Genes annotated directly (25):
- aplnrb (apelin receptor b): acts upstream of or within, IMP PMID:17336905
- arl6 (ARF like GTPase 6): acts upstream of or within, IMP PMID:20498079
- bbs10 (Bardet-Biedl syndrome 10): acts upstream of or within, IMP PMID:20498079
- bbs12 (Bardet-Biedl syndrome 12): acts upstream of or within, IMP PMID:20498079
- bbs2 (Bardet-Biedl syndrome 2): acts upstream of or within, IMP PMID:20498079
- bbs4 (Bardet-Biedl syndrome 4): acts upstream of or within, IMP PMID:20498079
- bbs5 (Bardet-Biedl syndrome 5): acts upstream of or within, IMP PMID:20498079
- bbs9 (Bardet-Biedl syndrome 9): acts upstream of or within, IMP PMID:20498079
- bcl2l10 (BCL2 like 10): acts upstream of or within, IGI with snai1a, ZFIN:ZDB-MRPHLNO-061206-1 PMID:16282981; IMP PMID:16282981
- cep290 (centrosomal protein 290): acts upstream of or within, IGI with ZFIN:ZDB-MRPHLNO-080716-5, ZFIN:ZDB-MRPHLNO-080716-9 PMID:18327255
- dnaaf1 (dynein axonemal assembly factor 1): acts upstream of or within, IMP PMID:23599692
- ift74 (intraflagellar transport 74): acts upstream of or within, IMP PMID:27486776
- ift88 (intraflagellar transport 88 homolog): acts upstream of or within, IMP PMID:22941275
- mkks (MKKS centrosomal shuttling protein): acts upstream of or within, IMP PMID:20498079
- mylipa (myosin regulatory light chain interacting protein a): acts upstream of or within, IMP PMID:14651927 | involved in, IMP PMID:18248225
- mylipb (myosin regulatory light chain interacting protein b): involved in, ISS
- pigt (phosphatidylinositol glycan anchor biosynthesis, class T): acts upstream of or within, IMP PMID:23636107
- plekhg5a (pleckstrin homology domain containing, family G (with RhoGef domain) member 5a): acts upstream of or within, IMP PMID:20811643
- spaw (southpaw): involved in, IEA
- tbp (TATA box binding protein): involved in, IMP PMID:18046332
- tdp2b (tyrosyl-DNA phosphodiesterase 2b): acts upstream of or within, IMP PMID:18039968 | involved in, IMP PMID:18039968
- tmem67 (transmembrane protein 67): acts upstream of or within, IGI with ZFIN:ZDB-MRPHLNO-080716-5, ZFIN:ZDB-MRPHLNO-080716-9 PMID:18327255
- tnika (TRAF2 and NCK interacting kinase a): acts upstream of or within, IMP PMID:16794032
- ttc21b (tetratricopeptide repeat domain 21B): acts upstream of or within, IMP PMID:21258341
- ttc8 (tetratricopeptide repeat domain 8): acts upstream of or within, IMP PMID:20498079

Further genes annotated to more specific terms (144):
- dyrk1b (dual specificity tyrosine phosphorylation regulated kinase 1B)
- hoxd4a (homeobox D4a)
- etv5a (ETS variant transcription factor 5a)
- ankrd6b (ankyrin repeat domain 6b)
- ptger4a (prostaglandin E receptor 4 (subtype EP4) a)
- rack1 (receptor for activated C kinase 1)
- ptenb (phosphatase and tensin homolog B)
- tab2 (TGF-beta activated kinase 1 (MAP3K7) binding protein 2)
- apln (apelin)
- tbx2b (T-box transcription factor 2b)
- col12a1b (collagen, type XII, alpha 1b)
- dsg2.2 (desmoglein 2, tandem duplicate 2)
- porcn (porcupine O-acyltransferase)
- sox19b (SRY-box transcription factor 19b)
- cdh1 (cadherin 1, type 1, E-cadherin (epithelial))
- ror2 (receptor tyrosine kinase-like orphan receptor 2)
- acvr1l (activin A receptor, type 1 like)
- megf8 (multiple EGF-like-domains 8)
- wnt11f2 (wnt 11, family member 2)
- tal1 (T-cell acute lymphocytic leukemia 1)
- aplnra (apelin receptor a)
- chrd (chordin)
- celsr1b (cadherin EGF LAG seven-pass G-type receptor 1b)
- lhx1a (LIM homeobox 1a)
- swap70b (switching B cell complex subunit SWAP70b)
- epha3 (eph receptor A3)
- cdh26.1 (cadherin 26, tandem duplicate 1)
- dsc2l (desmocollin 2 like)
- epcam (epithelial cell adhesion molecule)
- setdb2 (SET domain bifurcated histone lysine methyltransferase 2)
- tdgf1 (teratocarcinoma-derived growth factor 1)
- dscama (DS cell adhesion molecule a)
- cdh31 (cadherin 31)
- cdh13 (cadherin 13, H-cadherin (heart))
- vsx1 (visual system homeobox 1 homolog, chx10-like)
- s1pr1 (sphingosine-1-phosphate receptor 1)
- invs (inversin)
- tmem88b (transmembrane protein 88 b)
- smad5 (SMAD family member 5)
- slc39a10 (solute carrier family 39 member 10)
- dand5 (DAN domain BMP antagonist family member 5)
- churc1 (churchill domain containing 1)
- fer (fer tyrosine kinase)
- mapk9 (mitogen-activated protein kinase 9)
- b4galt1 (beta-1,4-galactosyltransferase 1)
- msgn1 (mesogenin 1)
- dnaaf11 (dynein axonemal assembly factor 11)
- wnt8a (wingless-type MMTV integration site family, member 8a)
- sdc3 (syndecan 3)
- stat3 (signal transducer and activator of transcription 3 (acute-phase response factor))
- cdh2 (cadherin 2, type 1, N-cadherin (neuronal))
- gdf3 (growth differentiation factor 3)
- dusp5 (dual specificity phosphatase 5)
- mcc (MCC regulator of WNT signaling pathway)
- drl (draculin)
- kdm6a (lysine demethylase 6A)
- gpc3 (glypican 3)
- apela (apelin receptor early endogenous ligand)
- tmem88a (transmembrane protein 88 a)
- sdc4 (syndecan 4)
- tll1 (tolloid-like 1)
- s1pr2 (sphingosine-1-phosphate receptor 2)
- rhoab (ras homolog gene family, member Ab)
- arhgef7b (Rho guanine nucleotide exchange factor 7b)
- zbtb4 (zinc finger and BTB domain containing 4)
- mcu (mitochondrial calcium uniporter)
- tmem216 (transmembrane protein 216)
- esrra (estrogen related receptor alpha)
- scrib (scribble planar cell polarity protein)
- ptprea (protein tyrosine phosphatase receptor type Ea)
- bcl2l16 (BCL2 like 16)
- ptpra (protein tyrosine phosphatase receptor type A)
- cyth1b (cytohesin 1b)
- map9 (microtubule-associated protein 9)
- znf281b (zinc finger protein 281b)
- mapkap1 (MAPK associated protein 1)
- fynb (FYN proto-oncogene, Src family tyrosine kinase b)
- acvr1ba (activin A receptor type 1Ba)
- rap1ab (RAP1A, member of RAS oncogene family b)
- desi2 (desumoylating isopeptidase 2)
- tmem237b (transmembrane protein 237b)
- tbxta (T-box transcription factor Ta)
- vangl2 (VANGL planar cell polarity protein 2)
- wnt5b (wingless-type MMTV integration site family, member 5b)
- zeb2a (zinc finger E-box binding homeobox 2a)
- foxh1 (forkhead box H1)
- mks1 (MKS transition zone complex subunit 1)
- apoc1 (apolipoprotein C1)
- ezrb (ezrin b)
- git2a (GIT ArfGAP 2a)
- npc1 (Niemann-Pick disease, type C1)
- rnf111 (ring finger protein 111)
- rap1b (RAP1B, member of RAS oncogene family)
- tmem237a (transmembrane protein 237a)
- slc39a6 (solute carrier family 39 member 6)
- tbx16l (T-box transcription factor 16, like)
- lzts2a (leucine zipper, putative tumor suppressor 2a)
- si:dkey-30c15.12 (si:dkey-30c15.12)
- fyna (FYN proto-oncogene, Src family tyrosine kinase a)
- ofd1 (OFD1 centriole and centriolar satellite protein)
- efna5b (ephrin A5b)
- ryk (receptor like tyrosine kinase)
- yes1 (YES proto-oncogene 1, Src family tyrosine kinase)
- celsr1a (cadherin EGF LAG seven-pass G-type receptor 1a)
- lats2 (large tumor suppressor kinase 2)
- dsg2.1 (desmoglein 2, tandem duplicate 1)
- cdh15 (cadherin 15, type 1, M-cadherin (myotubule))
- hnf1ba (HNF1 homeobox Ba)
- map2k4b (mitogen-activated protein kinase kinase 4b)
- cyth3a (cytohesin 3a)
- aggf1 (angiogenic factor with G-patch and FHA domains 1)
- diaph2 (diaphanous related formin 2)
- pou5f3 (POU domain, class 5, transcription factor 3)
- mixl1 (Mix paired-like homeobox)
- s1pr3b (sphingosine-1-phosphate receptor 3b)
- kmt2d (lysine methyltransferase 2D)
- cyth4a (cytohesin 4a)
- satb2 (SATB homeobox 2)
- ptpreb (protein tyrosine phosphatase receptor type Eb)
- si:busm1-71b9.3 (si:busm1-71b9.3)
- cdh28 (cadherin 28)
- smad2 (SMAD family member 2)
- ptges (prostaglandin E synthase)
- adgra3 (adhesion G protein-coupled receptor A3)
- def6a (DEF6 guanine nucleotide exchange factor a)
- chuk (component of inhibitor of nuclear factor kappa B kinase complex)
- pcdh18a (protocadherin 18a)
- eomesa (eomesodermin homolog a)
- cdh27 (cadherin 27)
- cdh30 (cadherin 30)
- smad4a (SMAD family member 4a)
- erg (ETS transcription factor ERG)
- cdh26.2 (cadherin 26, tandem duplicate 2)
- rock2a (rho-associated, coiled-coil containing protein kinase 2a)
- pfn1 (profilin 1)
- lclat1 (lysocardiolipin acyltransferase 1)
- lpp (LIM domain containing preferred translocation partner in lipoma)
- wnt2 (wingless-type MMTV integration site family member 2)
- fn1a (fibronectin 1a)
- prmt1 (protein arginine methyltransferase 1)
- wnt4 (wingless-type MMTV integration site family, member 4)
- dsg2l (desmoglein 2 like)
- zmp:0000000625 (zmp:0000000625)
- cyth1a (cytohesin 1a)

Identifier: GO:0007369
Parent terms: is a embryonic morphogenesis
Child terms with annotated genes: gastrulation with mouth forming second (39); formation of primary germ layer (36); cell migration involved in gastrulation (59); convergent extension involved in gastrulation (73); cell-cell adhesion involved in gastrulation (1); mesendoderm migration (4)
